Vascular endothelial cell, Retina
Mus musculus, CellMarker 2.0

Cell Ontology: CL:0000115
Papers: Scalable analysis of cell-type composition from single-cell transcriptomics using deep recurrent learning. Nature methods 2019 (PMID 30886411)
Tissue: Retina
Condition: normal

Marker genes (2):
- Kcnj8 (potassium inwardly-rectifying channel, subfamily J, member 8): experiment (PMID 30886411)
- Pecam1 (platelet/endothelial cell adhesion molecule 1): experiment (PMID 30886411)
